GO term: synaptic transmission, glutamatergic
Species: Sus scrofa
Database: Gene Ontology annotations
Description: The vesicular release of glutamate from a presynapse, across a chemical synapse, the subsequent activation of glutamate receptors at the postsynapse of a target cell (neuron, muscle, or secretory cell) and the effects of this activation on the postsynaptic membrane potential and ionic composition of the postsynaptic cytosol. This process encompasses both spontaneous and evoked release of neurotransmitter and all parts of synaptic vesicle exocytosis. Evoked transmission starts with the arrival of an action potential at the presynapse.
Identifier: GO:0035249
Synonyms: glutamatergic synaptic transmission
Parent terms: is a chemical synaptic transmission
Aspect: biological process
Evidence codes: IBA biological aspect of ancestor; IEA electronic annotation

Genes annotated directly (2):
- NR3C1 (nuclear receptor subfamily 3 group C member 1): involved in, IEA
- VPS54 (VPS54 subunit of GARP complex): involved in, IEA

Genes annotated directly: involved in, IBA (22):
- GRIK5 (glutamate ionotropic receptor kainate type subunit 5)
- CNIH3 (cornichon family AMPA receptor auxiliary protein 3)
- GRIN2A (glutamate ionotropic receptor NMDA type subunit 2A)
- NAPA (NSF attachment protein alpha)
- NAPB (NSF attachment protein beta)
- GRIN3B (glutamate ionotropic receptor NMDA type subunit 3B)
- GRID2 (glutamate ionotropic receptor delta type subunit 2)
- GRIA3 (glutamate ionotropic receptor AMPA type subunit 3)
- UNC13C (unc-13 homolog C)
- GRIK2 (glutamate ionotropic receptor kainate type subunit 2)
- GRIN3A (glutamate ionotropic receptor NMDA type subunit 3A)
- GRIA1 (glutamate ionotropic receptor AMPA type subunit 1)
- UNC13A (unc-13 homolog A)
- GRIN2D (glutamate ionotropic receptor NMDA type subunit 2D)
- SLC17A6 (solute carrier family 17 member 6)
- GRIK3 (glutamate ionotropic receptor kainate type subunit 3)
- SLC17A8 (solute carrier family 17 member 8)
- GRIN2B (glutamate ionotropic receptor NMDA type subunit 2B)
- SLC17A7 (solute carrier family 17 member 7)
- GRIA4 (glutamate ionotropic receptor AMPA type subunit 4)
- GRIN2C (glutamate ionotropic receptor NMDA type subunit 2C)
- GRID1 (glutamate ionotropic receptor delta type subunit 1)
